Organism: Rattus norvegicus
Source: Alliance of Genome Resources disease annotations
Evidence codes: IEA electronic annotation

Associated genes (3):
- RT1-B (RT1 class II, locus B): implicated via orthology, IEA based on HLA-DQB1 (Hsa)
- RT1-Bb (RT1 class II, locus Bb): implicated via orthology, IEA based on HLA-DQB1 (Hsa)
- RT1-Ba (RT1 class II, locus Ba): implicated via orthology, IEA based on HLA-DQA1 (Hsa)

Disease: rhinoscleroma
A primary bacterial infectious disease that involves the inflammation of mucosa lining the nasal cavity, pharynx, larynx, trachea and bronchi that is characterized by the formation of granulomas, dense induration of the tissues and nodular deformity caused by Klebsiella rhinoscleromatis.
Identifier: DOID:11336
Synonyms: nasal scleroma; nasal scleromas; rhinoscleromas
Parent terms: is a primary bacterial infectious disease; is a nose disease; is a Bacterial Skin Diseases; is a Klebsiella Infections; is a Respiratory Tract Infections
